Organism: Homo sapiens
Source: Harmonizome dataset HMDB Metabolites of Enzymes
Set type: metabolite
Association: protein-metabolite associations by manual literature curation
Measurement: association by literature curation

Genes (34):
- LIPA (lipase A, lysosomal acid type)
- CPT1A (carnitine palmitoyltransferase 1A)
- PNLIPRP2 (pancreatic lipase related protein 2 (gene/pseudogene))
- PLB1 (phospholipase B1)
- APOA4 (apolipoprotein A4)
- APOA1 (apolipoprotein A1)
- CES1 (carboxylesterase 1)
- CEL (carboxyl ester lipase)
- APOB (apolipoprotein B)
- MOGAT2 (monoacylglycerol O-acyltransferase 2)
- PNPLA3 (patatin like domain 3, 1-acylglycerol-3-phosphate O-acyltransferase)
- PNLIP (pancreatic lipase)
- MOGAT1 (monoacylglycerol O-acyltransferase 1)
- DGAT2 (diacylglycerol O-acyltransferase 2)
- CPT1B (carnitine palmitoyltransferase 1B)
- APOA5 (apolipoprotein A5)
- LIPE (lipase E, hormone sensitive type)
- CPT2 (carnitine palmitoyltransferase 2)
- MGLL (monoglyceride lipase)
- APOC3 (apolipoprotein C3)
- CETP (cholesteryl ester transfer protein)
- CD36 (CD36 molecule (CD36 blood group))
- LPL (lipoprotein lipase)
- LIPG (lipase G, endothelial type)
- MTTP (microsomal triglyceride transfer protein)
- APOE (apolipoprotein E)
- DGAT1 (diacylglycerol O-acyltransferase 1)
- PNPLA4 (patatin like domain 4, phospholipase and triacylglycerol lipase)
- MOGAT3 (monoacylglycerol O-acyltransferase 3)
- PNLIPRP1 (pancreatic lipase related protein 1)
- LIPF (lipase F, gastric type)
- LIPC (lipase C, hepatic type)
- SLC27A1 (solute carrier family 27 member 1)
- P4HB (prolyl 4-hydroxylase subunit beta)

Gene set: TG(18:1(9Z)/18:2(9Z,12Z)/20:3n6)
Link: http://www.hmdb.ca/metabolites/HMDB50009
